Excessive bleeding after a venipuncture
Homo sapiens, Human Phenotype Ontology gene annotations

An abnormal high amount of bleeding following the procedure of taking a blood sample.

Identifier: HP:0030139
Parent terms: is a Abnormal bleeding

Genes with this phenotype in their diseases (1):
- BLOC1S3 (biogenesis of lysosomal organelles complex 1 subunit 3): Hermansky-Pudlak syndrome 8 (OMIM:614077, 1/6)
